# SREBF1 (sterol regulatory element binding transcription factor 1) (part 2 of 2)

Organism: Homo sapiens
Source: GTRD 20.06
Method: at least one ChIP-seq meta-cluster of the factor in the promoter, -1000 to +100 bp from the transcription start site

Bound genes, continued:
ENSG00000245059, TPRG1L, GCC2, MBOAT7, RPL27A, CAND1, LINC00853, PSMB7, MED8, LIG1, RNF5, ELMOD3, AP000547.3, EAF1, VWA8-AS1, LUC7L3, CYB5A, GAS2L3, LRRC56, B3GALNT2, UGDH-AS1, ENSG00000263020, DPP9, MORF4L1, DYRK1B,
CYSTM1, TOP3B, UTP6, SLC37A3, CHEK2, KNTC1, SEPTIN10, HSDL1, ILF3-DT, SLC71A1, AC026191.1, C1S, PHF5A, FCHO1, RNF207, UBE2Q1, SDC1, UBL7, ZFP82, DPH2, USP2, RPL36AL, HEXA, PROSER3, CACYBP,
CENATAC, FAM20B, SNORC, SOCS5, FSD1, NR2F2, SMC3, GRWD1, CPSF2, TTK, RCC1L, ZNF770, FASTKD1, SRSF4, SLC16A13, EOLA2-DT, GABARAPL1, DNM2, ZNF76, EWSR1, AFF4, LOC107986277, DGAT2-DT, LINC02722, AC025262.1,
PRKN, CAMTA1, ENSG00000185074, EML1, BET1L, ADGRL1, ENSG00000200084, SUDS3, RPS26, CBX8, HDAC6, ENTREP3, CHCHD3, AC115618.2, CENPS, C19orf12, MCFD2, PRELID3A, HMOX2, ZNF669, ZC3H11A, TPK1, ANLN, CSAG4, FAM47E-STBD1,
PTCD2, RRM2B, CTU1, CEP83, RETREG3, FRAT1, TRUB1, ABHD18, REV1, AC093512.1, RPS7, TRAPPC14, AKAP17A, GIRGL, IQCH, LINC03146, LINC01962, POLR2B, WDR35, ARG2, AC009961.1, ENSG00000263293, C3orf38, HES6, WWOX,
PNN, LINC00910, HUWE1, SLC1A5, LARP1B, ZNF789, TDRKH, GDI2, L3MBTL2, CDCA8, AC025766.1, RITA1, GPN3, HM13, PHTF2, PPM1L, GPANK1, AC135050.5, GRIPAP1, PACRGL, TRMT1, SCRIB, SNRPC, WDR26, DCP2,
PARD6B, ABLIM2, PNPLA6, PSMD11, ARRB1, TMEM217, CDIPT, TFIP11-DT, ENSG00000226819, GPI, PTDSS2, IQCC, SRGAP3, CENPN, AC016738.1, ARFGAP1, ENSG00000167807, ENSG00000228782, CIAO2B, CCT4, MGAT2, PSMG3-AS1, BFSP1, EIF2A, ANXA7,
VPS53, CENPE, RBM22, CENPI, SLC28A2-AS1, DIP2B, BCAR3, AHI1, DNAAF4-CCPG1, PTS, MTARC2, SF3B5, SNX13, KRT8, BAZ2B, RGL1, HMGCR, ENSG00000206417, ZBTB45, HAPSTR1, THSD4, COA4, CYTH2, LBX2, TMEM97,
ZFP36L2, AC007637.1, NUS1, AC092941.2, RPS25, MATN1, CORO1A, LOC390332, TMEM219, FUZ, ODR4, AL137856.1, ABI2, ENSG00000255432, HNF4A, NAPA, CEP131, GTPBP6, UBQLN1, PSMD7-DT, AC092143.2, EFEMP2, ENSG00000272195, ZNF84-DT, SACM1L,
LOC102723971, WASF1, FAM47E, SLC39A1, SLC25A36, TRIR, ENSG00000267335, MAF1, ALOXE3, PDXDC2P-NPIPB14P, RTF2, KDM3B, CHURC1-FNTB, EXOSC8, PRMT3, AC015802.4, CDC40, ENSG00000226659, PI4KA, RPL35AP, MRPS15, SRRM1, MUS81, ATF3, NEU1,
ATXN2, ENSG00000228404, CNGA4, RIBC1, ASH1L, COMMD2, AKT1S1, POLR1F, JOSD1, ENSG00000271888, ARPP19, BBS1, DPCD, AOPEP, ZNF432, ENSG00000226944, PWP1, CRNKL1, ENSG00000260342, CIB2, LARP1, TRIM15, VMP1, LGR4, ZNHIT2,
NORAD, KCTD21, BBS9, SERTAD3-AS1, RPS3A, INAVA, IBTK, MIR550A2, CDC27, SERTAD3, MAST1, POP1, ZNF460-AS1, DRG2, MEAK7, ENSG00000248925, COMMD3, PSMD14, DYNLT2, UNC45A, CAPZA1, CISD1, THEM4, NRBF2, VPS37D,
RAD23A, DYNC2I1, NECTIN2, RASSF7, ENSG00000228323, SAP130, SLC49A4, RFC2, CREB3L4, SOX9-AS1, CCNT1, NLRC4, CCDC40, MICOS13, NR2F6, DENND2B, MORC2, MRPL36, AC009133.4, MCOLN1, C11orf98, ENSG00000158169, AC231533.1, INTS6-AS1, PSIP1,
GNE, TRIT1, RPS24, ENSG00000254801, RIC8A, BUD13-DT, TNRC6C-AS1, ERMARD, UCP2, RWDD3-DT, DNAAF8, DNAAF3, CDK16, LSM14B, ENSG00000261420, TSPYL4, SP3, ERAP1, PDE4A, TMEM258, FBXL2, IRF9, MAP2K3, C2orf15, RPL8,
VWA7, ZKSCAN8, TBX6, PLEKHG2, TRIP10, OXR1, CDC42EP4, ZNF286A, CCT5, TECPR2, NAGPA, NPIPB2, RNF213, YWHAE, PHF1, ENSG00000250222, UTP11, ARL8B, COXFA4, MRPS28, PABPN1, DIAPH1, METTL26, PES1, ZDHHC4,
JOSD2, STX4, TRIP4, FBXO45, PYGO2, RARA, SREBF2, SLC22A23, KIF23, PPFIA3, FXYD5, AP2A2, RNPS1, LINC00501, ZDHHC3, AC010319.3, SNHG19, ZNF253, KANK3, NME1-NME2, HNRNPC, CLIC4, ENSG00000259699, SDHAF3, PRPF31,
TKT, SNORD59A, RPL7AP82, LINC00471, STXBP4, RBBP6, CMBL, SNHG5, AL354707.1, GGA2, GTPBP2, HIPK1, MRPS18C, BSG, AC068205.2, COMTD1, G6PC3, LINC01128, ENSG00000251003, MIR5188, DHX34, CSNK1A1, ATP6V0D1, RNU6-92P, MAOA,
COQ9, CEACAM7, RMC1, SYMPK, ENSG00000215067, ACOX1, ETNK1-DT, ZNF714, CINP, NKX3-2, AHNAK, NSUN4, ENSG00000224093, ATP11A, ZNF862, MAU2, MUC4, PRXL2A, EMC3, MRPL11, UTP4, ZNF764, KAT14, SLC35E2B, ENSG00000237854,
POGLUT2, AC117386.2, CACNB3, TBC1D19, CBR4, MCRS1, RP2, ID1, ENSG00000260519, CEP152, MANBAL, KLHL28, DDX59, OGG1, LCN2, CSNK2A1, TEAD2, MAP3K14, TINAGL1, SMG7, LINC02572, ELP1, FO704657.1, ENSG00000140650, AGO3,
COPS9, ENSG00000255121, MSH5, USP32, PHAX, TBCEL, NEURL2, ESS2, ZNF324B, SLC9A1, ZDHHC8, PDIA6, RAP1GDS1, STRN, GFI1B, POLR2E, TNNI3, CTSA, EEFSEC, ENSG00000231304, ENSG00000272662, MIR550B2, FMC1, ENSG00000273154, CFL1,
AL356441.1, MAX, MED29, DNMBP, BAD, DYNC1LI1, MSH5-SAPCD1, ENSG00000261884, METTL9, ARPC5, COA7, POLD1, UBE4B, MUTYH, MRPL21, AL160313.1, POLG, MARCHF3, ZC3H15, ZBTB37, ARMC5, GPATCH2, ABCA7, COL2A1, SLC25A19,
GSPT1, EXOSC6, CLEC4C, MFSD1, MIR4727, CDC26, RNA5SP146, UFSP2, VCPIP1, LINC00112, DNAJB5, NR2F1, PCYT2, MSMO1, SRPRA, ADPRS, PPCDC, SPSB3, AC091062.1, AC087388.1, CEP41, AKAP8L, SF3B6, B9D1, WASL,
JARID2, ITGA7, FRMD6, SNRPD2, RUSC2, SEMA4B, MRPL50, DUT, GZF1, ENSG00000262633, FAM86KP, ENSG00000261071, VCL, PLAGL2, BIVM, TRIM37, PTOV1-AS1, C1orf74, HINT2, HSP90AB1, FMR1, SORT1, ENSG00000270024, PGD, GABBR1,
THAP10, NUTM1, KARS1, ITIH1, HBS1L, NOP16, ENSG00000196096, SIGLEC6, ZNF101, NEAT1, SERPINI1, OTUD6B, RETREG2, AC020922.4, NOCT, LINC01623, FANK1, ENSG00000267280, PAFAH1B3, LRRC14, RRP12, ST3GAL2, AL161772.1, RSRC2, GGH,
TM9SF1, NDUFC1, TUBB3, ENSG00000279259, CASC11, OGFR-AS1, SP4, HSPA1B, NRF1, PATJ, UGDH, SUGT1, EFCAB13, SNX18, CC2D1B, PRSS30P, GRIFIN, ZFP14, PTPRH, AL139246.5, ENSG00000260992, UQCRH, PPM1B, SLC38A1, DCXR-DT,
PSMD3, MDH1, TGFBI, DPEP2, LZTFL1, ADIPOR1, AP4M1, NMRAL1, CLEC16A, LIMK2, ADAT2, ASPSCR1, RRP1, DSCR4, IGF1R, DYRK3, PPP3CA, SUGT1-DT, FDPS, LTBR, MOCS3, GOLGA1, BLNK, PIM1, TET3,
SLC61A1, GIT2, HEG1, ENSG00000237945, NHLRC3, MUL1, TRAPPC8, RSPH3, PTOV1, C6orf89, PIM2, CALR3, HS1BP3-IT1, ENSG00000279841, TRAPPC4, MIR4661, HINT3, HID1, SYN1, NOP14, WDR24, ENSG00000282836, ARFIP2, IQSEC1, ENSG00000270954,
ACOX3, NR4A3, SNRPG, C19orf81, AL359711.2, ENSG00000260572, MAN1B1-DT, AC243585.2, SPRYD3, LENG1, IDH3A, CEP89, RNU6-951P, ABHD5, NFE2L2, AC084018.1, EFNB2, CFAP65, LRIG2-DT, ORC4, TAT-AS1, ENSG00000225880, OSBPL11, LINGO1-AS2, PDGFRB,
ECSIT, MPV17L2, LOC124900275, PYGB, LSM5, LIN54, CCDC163, DVL2, INO80B-WBP1, SPATA13, AL133343.1, EIF2D, AP001437.1, ENSG00000260498, AL513165.1, EIF2AK1, TSNARE1, ATG16L2, ING5, DMAP1, CCZ1B, DLST, CDC42BPG, TMEM231, CLDN12,
PAF1, ZNF529, WDR62, AC007029.1, ZNF227, GLRA1, SERPINB9, TNPO1, OSBPL8, LMLN, MORN5, ZAR1L, HNRNPL, ASB6, AC024575.1, NAGS, JKAMP, ENSG00000263212, SGSM2, DOHH, DENR, NTAN1, AKR1A1, PRPF3, ENSG00000235354,
MPHOSPH10, THRAP3, MAPK6, LOC124902769, MARCHF8, EEPD1, ATP6V1G1, ETNK2, MAP3K3, UBA52, CHCHD6, DEPDC1, FAM117A, ENSG00000262420, ORAI2, FOXA3, TSN, PCGF1, LINC01409, ENSG00000255507, RPL18, CLUH, ENSG00000261514, DUT-AS1, LIN52,
ZNF446, SEC13, ANKRD12, NACC1, ZNF775-AS1, C16orf86, NEK8, AFG3L2, LINS1, DUSP3, PBRM1, WASHC2C, TTLL4, PABPC1, SPRYD7, SLC60A2, RNASEK-C17orf49, STAP2, ZNF320, NUCLEOLIN, ARRDC4, AC034102.3, ENSG00000260018, LRRC9, RPL7L1P8,
MRPS2, ARFRP1, SLC9B1, H2BC21, TBPL1, AGPAT5, TMEM147, KLF10, RSPH1, LINC00886, NXF1, PROZ, SLC60A1, CENPH, BPTF, ZFP62, Metazoa_SRP, FAM168A, AL133551.1, MFSD11, PRCP, MIR4521, SUCLA2, POGK, RNA5SP221,
PANK2, RPL37, SEPTIN11, PROSER1, CSNK1G2, CBX6, RING1, MAP1A, AC017083.1, ENSG00000225506, PMEL, AL118558.3, SP1, CFAP43, MOSPD2, RARG, SCART1, POLN, NCBP1, CD164, CFDP1, ACOT8, MYL5, MCRIP1, REEP6,
ARHGAP22, ERCC1, ALG1, SETD4, BRD9, AAR2, MEIS1, ZCWPW1, ENSG00000259467, LIMD1, PRR13, ATP6V1H, NOTCH1, STAG1, STAU1, BRF2, FABP1, CARD10, RNF215, MIR5087, USP37, RPS3, AP001160.2, STXBP1, THAP8,
GCSH, TDG, RANBP10, PRIM1, ENSG00000120709, THAP1, MFAP3, DENND4A, MYL12B, ATG5, ASB7, ATP6AP2, DIABLO, CATSPERG, TIMM10B, ELOVL5, PIR, RANBP3, NRSN2, NDUFB7, EML6, GCN1, LRRC41, TXNDC9, AC021134.1,
DDX11, WDR37, POFUT1, S100PBP, RABL2B, CAPRIN1, GRK4, SETDB2, PGP, PJVK, ANKRD16, LOC101929408, UTP18, FBXL13, TSC2, ATP5PF, ETFRF1, ENSG00000228265, STAT3, NKPD1, TSC1, ANKFY1, ARPC4-TTLL3, UBXN6, LINC02532,
ZKSCAN2, UNKL-AS1, TSNAX-DT, NFE2L1, NCAPG2, ADAM11, APTX, ENSG00000280187, WIZ, RRP1B, HCP5, PLXDC1, PICK1, PPP2R1B, GSTCD, XXYLT1, CYP51A1-AS1, CCL24, AP5Z1, TPTEP1, ARPC4, MYADM, C6orf62, PLGRKT, ENSG00000235685,
TRAPPC6A, TLCD3B, ATL2, LYN, PDE8A, RIMOC1, TSPAN4, ENSG00000228327, RALA, TOR2A, UBC, NLK, NDUFA8, IRF2BP1, SNRNP25, CASP2, TXNDC17, FAM234A, TNFAIP1, EIF4EBP3, ACYP2, CCNA1, FBF1, ZNF687, AP000936.1,
SEC61A2, SPCS1, SLC25A40, ITGA9-AS1, GLG1, SDCBP, USP1, PEX11B, RHOB, CPE, AC142472.1, ENSG00000279708, MTHFR, FAM227A, ENSG00000272677, HSD11B1L, SPATA24, TTC7A, SSBP1, PRPSAP2, KLHL24, TENT2, POLR1A, BOD1, SNX33,
LMBR1, HLA-C, IFRD2, SLC44A1, AC087752.3, METTL25B, ENSG00000257512, MALAT1, COMMD1, KEAP1, PTGES2, AC012615.4, OTUD7B, AC092431.1, INTS10, KDM6B, SHMT2, PRRC2A, SULT6B1, HOXB9, SIPA1L1, PFKFB2, CPSF4, SMG1P3, REX1BD,
ENSG00000228624, BICRA, YPEL5, GET3, RAB11FIP2, UBL7-DT, ARMC3, PIGU, ENSG00000279901, TMEM44, MIR191, THEM6, GEMIN5, AL161937.1, DNAJC2, MRTO4, TAF5L, DYNLT2B, ENSG00000279048, ZSCAN18, AC009163.7, ENSG00000260729, MPIG6B, TIMM17A, TTLL7,
BLOC1S6, TFIP11, CARM1, FBXL9P, RPL19, SNAP47, LINC02193, TMC6, GATAD1, PPT2, ZNF775, TMEM187, PDIA4, NOC4L, RAB3B, PEX11A, NEUROD4, AL161638.2, AL354919.2, RPS12, AL513320.1, PANK1, UBE2O, PPIB, MRPL30,
ARL6IP4, LURAP1, ZNF394, SULF1, ENSG00000281137, AC067930.1, DZIP1, ACSS2, DNAJC8, DDAH2, SCRT1, ZNF615, FBXO3, ENSG00000228015, ENSG00000253320, IFT140, DLG2, FAM216A, SCN4B, ENSG00000276784, ANO10, KIF3C, COMMD8, FBXL5, UGP2,
TMTC3, SLC25A42, RMND5B, LINC01124, MYG1, KIFC3, AFG1L, CALU, ARHGEF37, PHRF1, ENSG00000259784, ZC4H2, NSFL1C, CDCA3, WEE1, SF3B4, FERMT3, ENSG00000258125, SUCLG1, ZNF554, ZNF444, LINC01275, TP53INP1, AC100835.1, LSS,
MIR1302-3, NDUFA6-DT, MPHOSPH6, NUDT16, ATP6V0A1, EAPP, IGF2R, MIR153-1, ENSG00000226945, URB2, RPS28, BID, MMACHC, ENSG00000267751, ZNF133, SP5, DALRD3, FNDC3A, ENSG00000253582, ST7L, SLC27A4, UCKL1, MTERF3, PFDN5, SLC25A1,
DTYMK, DNAI7, CTNNA1, PMPCA, RPP38, AC254629.1, PPFIBP2, RBPJ, BAG3, TAF6L, MKLN1, ZNF77, THUMPD1, LOC124904613, HNRNPCL1, HPS1, ZCWPW2, ENSG00000233203, BCL7B, NQO2, SET, GTF2A2, KIAA1671, ANKMY2, LINC01644,
C12orf43, SNORD101, TGIF1, GREB1, CLDND2, RPL23A, PPAN-P2RY11, MIDN, USP15, DHX29, RUFY1, MAD2L1BP, NEMP1, ENSG00000277108, ZNF284, TTC4, TMEM167B, RNVU1-6, ENSG00000255508, MIER1, ENSG00000251450, COX5A, PUM2, TOE1, TADA3,
MIR4530, U7, LOC100507250, PSMD5, CSKMT, MLLT1, SRRM3, ZNF268, ENSG00000272741, ENSG00000237879, ATP5F1B, FSIP1, RGS9BP, TSGA10, ENSG00000253633, CHST11, ECHDC2, ENSG00000228201, DPY19L4, DDA1, PLK3, NUP107, ENSG00000247324, VTRNA1-2, ESYT1,
GANAB, ENSG00000235159, HTT, LRRC47, TIMM22, PHF19, PPAN, COX11, DNAJC10, STAT2, AC079305.3, MIR132, RNF32-DT, PI4K2A, PKIG, EIF3M, SNAPC3, PTCD3, SNORA24, AP000769.2, ZGPAT, PDK1, ALS2, SIK2, AC011445.2,
SDHAF2, CCDC91, SCHLAP1, RPS21-DT, COX14, ZNF165, TRMT44, ZNF691, TSR1, ESCO1, ZNF805, AC104984.2, PHLDB1, MAPKAPK5, AQR, TM4SF19-AS1, FZD5, SIRAL1, ZNF586, ADAM17, ZNF200, MAPK8IP2, VPS51, EIF1B, ADPRHL1,
RECQL4, TOR3A, KLHL12, PAM16, NFX1, PHF20L1, ZNF214, MLEC, AC022098.4, MAP1LC3B2, RSBN1, AC091271.1, CCNG1, SAR1B, NR3C2, SNAPC4, MIR7-3HG, HMGXB3, ATM, DNPH1, BICD2, ZNF529-AS1, GCLM, UBAP2, NARF,
DNAAF4, SLC12A6, NAA40, FRAT2, POLR3D, MTTP, ENSG00000267433, AC027031.2, LOC124903808, SEPTIN7P2, KLHL22, TSPEAR-AS1, LIME1, ISLR2, ZNF556, RPS10-NUDT3, DFFA, TMEM9B, SPTY2D1, CIZ1, C1QBP, ATP6V1G2, RFESD, CEP112, PHF20,
DYNLRB2, CEBPD, SLC39A3, FAM219A, ENSG00000225511, POM121, LINGO1, AC242426.3, FASTK, DNTTIP1, CABIN1, RNF181, WBP1, LOC105274304, DPH6-DT, MGRN1, TARDBP, AVL9, ENSG00000267905, NDUFS7, MIR548AW, GOLGB1, ENSG00000255054, EIF4G1, PIKFYVE,
FLAD1, ATP5MC1, TOR1B, ART4, LBHD1, ENSG00000251445, TIMM8B, XNDC1N, ENSG00000235945, TRIM24, VTRNA1-3, SS18L1, KLF7, RNF187, CDCA7L, PCIF1, DPH6, RPGRIP1L, TYK2, CAPNS1, FADS1, SRSF2, LARS1, SNAP29, SNHG7,
IGLV1-47, RHBDD3, ADGB, PDAP1, COIL, ZNF23, DIO1, PDCD6, DDX55, ZHX1, BRK1, GATD1, ENSG00000267314, AP001432.1, ARF1, PRPF40A, WARS1, WDR53, AC133550.3, ZNF232-AS1, MRPL10, BCL9L, GCAT, CLN8, H4C4,
CERS2, RELB, TMEM126B, ENSG00000279886, AMOTL1, HAUS5, MAZ, USP30, SLC12A4, CALD1, TTLL6, ILRUN, AC073389.1, GPS1, CEBPA, SART1, ENSG00000280426, POLR1C, EME1, IDI1, TOGARAM1, ENSG00000271538, VPS9D1, PPP6C, MNT,
GALK2, CDC45, ARV1, KBTBD7, DNAJB5-DT, CRYZL1, NQO1-DT, MMUT, DUSP1, MAPKAPK5-AS1, ID2, H2AZ2-DT, ENSG00000245750, MIR5695, HIBADH, EIPR1, ZNF25-DT, LSM2, AC106791.2, LOC124904917, BLZF1, WASL-DT, VPS26A, AGK-DT, BNIP2,
AC144836.1, CCDC57, IMPACT, NME1, MMP15, RAB11A, ZNF19, PIP5KL1, BROX, DEF8, ZNF487, CWC15, TUBB4B, NAMPT-AS1, ENSG00000269954, IRAK2, ACTMAP, HECA, TSSC4, PRDX6, SLC25A3, ENSG00000255139, PEX3, PMS2CL, LYRM1,
ENSG00000159239, RPTOR, CPSF7, IL21R, ENSG00000261832, ENSG00000232098, RAB10, ZNF488, BCL6, ALDH4A1, ALDH6A1, PTDSS1, DCLRE1C, CYP51A1, DRAP1, OXNAD1, IL6R, VPS13D, CFAP46, AMBP, CMTR1, CTNNB1, RNVU1-14, AGAP3, BMP8B,
BRF1, EXOSC7, AC069185.1, SYS1-DBNDD2, ZNF740, ZNF324, ENSG00000262304, PQBP1, IFT38, PPP1R3B, MADD, TSEN34, ZDHHC2, AC245052.1, MCM7, LBR, NME9, DNAJC16, ATP6V0B, TULP3, SUB1, C22orf39, LOC124900430, ENOPH1, RAD52,
VILL, DDIAS, SCAMP4, INSIG1-DT, C19orf25, CSNK1G1, DDX39A, COPS5, AC005920.1, KAT7, ENSG00000254610, ZNF385A, NCOA5, C14orf119, INTS4, MRPS11, ARL6IP6, SAXO4, WDR89, UCHL3, TMEM260, SLC66A1, ERCC6L2-AS1, ENSG00000235501, COQ10B,
AGRN, PCBD2, GLYCTK, NBEAL2, CLEC4OP, RPN1, ELK4, DCTN5, IQCE, FBXO33, PPP1R18, STK11IP, C3, UBE2J2, TMEM87A, FTSJ1, AFF1, PPP5D1P, TMEM67, TMEM186, CFAP298-TCP10L, ENSG00000261487, ANKRD27, CXADR, DHCR7,
NT5DC4, CHPF2, ENSG00000231840, B4GAT1, LINC02432, INTS12, FA2H, KLHL26, IFT122, TADA1, TUSC2, ATG9A, MSL2, ZNF524, ZSCAN5A-AS1, KDM6A, LRRC71, SLC68A1, RGS5, WWP2, AC015849.2, RBM15B, ZNF84, HAGH, P3H1,
FHIP1B, MAP1B, MARCHF2, ABHD16A, AC025287.2, DMWD, ARIH1, AC026202.3, ARID2, CDON, AC022146.2, EIF4H, FANCB, SPATC1L, ZNF226, UCK1, GIGYF2, CGB2, TTC23L, EIF5B, EOLA2, ENSG00000228293, LRRFIP2, NPY1R, SRXN1,
SPATA33, TRMT61B, CLK2, FOXA1, RAB29, SIPA1L3, NUBP2, HRC, PSMA6, HNRNPAB, ASB8, RPL29, ENSG00000255977, PPIH, AC005523.1, TBL3, MANF, PLEKHG5, ZNF497, NFS1, SIRT1, FAM76B, OCEL1, ENSG00000281311, ENSA,
ATP2B1, CSAG1, LIN37, BUD13, ELAPOR1, NOP10, COG4, SIRT4, NUP188, MAP3K11, MYCBP, PACRG, AC004839.2, STARD4, LRP3, TMEM200A, NUDC, TFCP2, ENSG00000269476, TTLL11, HSD17B7P2, CMTM3, AC008897.2, NAMPT, FRS3,
LOC105372480, DDX1, ZNF417, GAS5, ACP2, MBD5, FBXO2, TOM1, NAP1L1, RAB26, COMT, ENSG00000253832, ACLY, CCND3, TUBB, SNRPF, CFAP221, CD3D, NOL9, WDR70, CNOT6, AC080013.5, ADCY4, ARFGEF2, ENSG00000269054,
MTFR2, AL161729.1, ATF7, RBM6, ID2-AS1, TBC1D32, PRDM4, BAZ2A, RO60, NCOA4, SEPTIN9, PRKAB2, EPHB3, SLC29A2, TTC13, WDR54, MIR933, PAH, PSMC2, CTB-30L5.1, B4GALT7, PRPF4, CWC25, TOP3A, EPM2AIP1,
PLBD2, AKR7A2, SNRPE, DNAJC14, ATP2B4, RAB5A, UBA1, HAUS5-DT, Z82244.2, IRAG1-AS1, MYH10, NSL1, ANKHD1-EIF4EBP3, MORN3, DDI2, AC090912.3, TMEM147-AS1, AC004522.3, LRRC51, CTNND1, AFG2A, DCAF13, ACTR2, SPATA17, ENSG00000253618,
IL17RC, CENPA, SP2, SMARCC2, GEMIN8, DNMT1, UIMC1, RNU6-1178P, PLA2G4D, FOXK2, FAHD1, GLUD1, NDUFV2-AS1, AHCTF1, ARHGEF19, SNHG11, EIF5A2, TNPO2, ZNF892, ENSG00000254692, DLG4, MLXIPL, ENSG00000167774, ZSWIM7, ZC3HC1,
LGALSL, TENT5C-DT, TTC9C, ENSG00000269755, LOC124901405, CLCN7, LINC-PINT, TZMP1, MAFG, FBXO24, NPC1L1, PRKCI, LETM1, DDX11-AS1, MIR638, INTS3, CFAP184, BTG1, ZBTB14, GALNS, KLHL18, PLEKHM3, LUC7L2, PC, ZNF593,
HES1, ZC3H10, ANO6, STEEP1, CHD6, RTEL1, SPTSSA, ZNF513, VPS11, SNHG25, LOC124901355, SNORD48, IL10RA, SELENOO, G3BP2, PLD3, TTC41P, TM2D3, ANKRD24, DCUN1D5, TJP3, NECAB3, POLRMT, SLAIN2, ULK4,
CFAP263, WDR81, HNRNPH1, SLC2A4RG, ENSG00000269859, PUF60, SLC38A12, HMX3, XKR9, TP53I11, MTMR4, GLYR1, ATG10, TRIP6, MAPKAP1, MITD1, SLC29A3, EMSY, SAMD4B, TECR, ENSG00000255517, TCP1, LINC00957, ENSG00000279799, WFDC3,
DPM1, GTF2IP12, PRKAG2, CALM3, ZFAND2A, ASTL, ATP6V1A, ENSG00000253125, INTU, TTLL10, AC135178.4, TPRG1LP1, ZSCAN20, PLEKHA8P1, REPIN1, ENSG00000215154, HTR5A, CDK5RAP1, ENSG00000267261, TOMM6, RPF2, FZD9, IP6K1, LITATS1, NLRP14,
BAX, TSNAXIP1, BCAP29, WEE2-AS1, FBH1, LOC100652758, SLC67A1, RAD9A, LINC02525, PRDM10-DT, RFX1, RAB21, ARF3, SPOCD1, SPN, ATAD2, DDIT4, ENSG00000279744, AC008667.3, ENSG00000267676, SS18, SLF1, STMP1, MAPK6-DT, RPUSD4,
CHURC1, RPN2, ZBBX, DRC4, ZNF300, RNF7, PURG, SHC1, ZSWIM6, DHX32, TCOF1, DYNC2LI1, ENSG00000168746, ACSL4, AC008572.1, PIK3R3, SLC3A2, IQANK1, SLC25A33, NCLN, ATG3, KBTBD13, RAB6A, ZNF507, C8G,
KCTD18, CDKL3, RBM39, AL358472.4, RBM15-AS1, AHCYL2, CDK11B, STARD13, LINC02288, UROS, HSP90B1, MRPL27, CEBPA-DT, MIA2-AS1, GIN1, NKAPP1, MOV10, ALG5, RPL35, TRIAP1, GUSBP11, SHPK, RTEL1-TNFRSF6B, CHID1, PRKAG1,
TACC2, ENSG00000226803, ENSG00000213888, CITED2, TBC1D22B, NPC1, TCF12, SNHG1, PAIP2, RUVBL1, CHCHD5, ENSG00000224505, GCNT3, ZNF24, NOM1, HSBP1, NAA20, ATP13A4, SNF8, WDR87, THOC6, NAE1, LOC105372321, THOC5, GNA12,
AC068473.5, PPT2-EGFL8, ANKRD17, ENSG00000273345, DSTYK, LYRM2, ADGRL1-AS1, GGA3, KPNB1-DT, MATR3, UFC1, STIP1, RPL13, ZNF408, BSCL2, ASF1B, SPCS2, PPM1D, HMGN4, LMAN2L, MST1, IPPK, RNF123, CRBN, WRAP53,
GAN, SLC38A7, ENSG00000266575, MIR550B1, RPRD1A, LMNTD2, NUP133, YWHAZ, ALKBH2, SNHG10, AL136131.3, SNHG12, ILF2, SCARB1, RTN2, ADGRB3, SMPD2, ENSG00000224786, ATL1, LARP4B, TRPM4, GDF15, ELP6, SNRPD3, IMP4,
TDRP, SNORA57, TRIP13, ANKRD13D, ENSG00000279086, PAAF1, POLR1G, AP005329.3, RAB3GAP2, RAB32, C19orf47, CUL5, ADISSP, CDIP1, RFC5, ENSG00000271980, TBC1D16, ZMYM5, LATS2, RNU1-2, TMEM198, ATP6AP1-DT, NFYC, TIPIN, ARHGEF9,
DDX51, UQCC1, MIMT1, WHR1, LOC100128059, MILIP, MAPRE2, CSPP1, BRCA2, SPPL2B, RHPN1-AS1, NUMA1, LRPPRC, NOP56, ENSG00000254732, EEF1DP6, NEMF, CD101-AS1, RNF43, PIERCE1, AL109945.1, FLT3LG, MICAL3, ENSG00000182912, SDHAP1,
DISP3, SLC25A44, GLB1, SEPTIN7P13, RASA3, RRAGC-DT, LDAH, PRADC1, TTF2, MEPCE, LRRC23, ENTPD3-AS1, HIST1H3C, RSPRY1, ENSG00000245281, UQCR10, VAPA, TSR3, ATF1, AC093249.2, DDX23, BZW1-AS1, CAMK2D, AP1S1, UQCC6,
SLC38A2, GABPA, SYT1, KANSL1, RIOK3, SRSF11, FEN1, MIR210, ENSG00000259867, TOP1MT, WRN, CYP4F2, MED28-DT, DLL1, ZC3H7A, GNL1, ENSG00000277142, AC010654.1, SYT5, ZNF628, LAMTOR5-AS1, ACO2, TDRKH-AS1, ENSG00000267740, RPS17,
NUDT16-DT, FBXO44, MAN1B1, DGCR2, CRB3, B4GAT1-DT, OPA3, CRISPLD2, HCFC1R1, COMMD6, MVB12A, UQCRC2, ABHD4, AHI1-DT, UBE2A, ENSG00000274430, ENSG00000218027, AC012564.1, TAF1C, RNU6-1237P, GATC, ZNF567, MIR4441, ETNK1, CCNL1,
PTRH2, CCDC85C, GAA, SPAG7, USP3, RIDA, SIL1, CCDC32, CUTA, PUS7, ENSG00000228242, VSIG10, ACTR5, MAP3K7CL, SGO2, SDF2, TBC1D17, APOE, ENSG00000257800, ENSG00000256632, BCKDK, GTF2I, FZR1, STYXL1, TRIM11,
AC022364.1, SMARCA5, DBF4, XKR6, ENSG00000231188, HSPA6, ENSG00000268230, Z98884.1, AL139412.1, CIC, AL139288.1, RSAD1, ACSL6-AS1, AL451085.1, ATP6V0E1, KCTD13, RPS6KB2, UBE3B, PLCD1, ENSG00000156273, CYCS, SNAI1, NQO2-AS1, MTMR8, CLCC1,
FDFT1, BCRP4, GLA, PANK1-AS1, GOLPH3L, AIRIM, CAPN15, ENSG00000237021, CENPU, NFE2, ENSG00000261886, SERPINE1, KIAA0825, PCLO, TRDMT1, EIF2S2, NPAT, ACTG1, TTC6, PRPF6, ENSG00000225969, SLC25A16, H2AC20, INPP5F, BICDL1,
PARP6, PHF12, TBL2, TRIM36, NFKBIL1, ENSG00000272647, FRMD8, C11orf24, RNF4, GET4, PALB2, MBTPS1, AAGAB, TMPRSS4, ENSG00000273049, GTPBP1, PDP2, ENSG00000283338, ENSG00000214439, SDF4, SUMF2, TCEA1, MAP2K1, NR1D2, IPO4,
CCDC174, MPC2, ENSG00000268784, SLC26A6, PSME3IP1, ERLEC1, KDELR1, POLDIP2, AKAP8, BLOC1S1, GDAP1, COQ7-DT, ZNF594, ASAH2B, STX16-NPEPL1, AP003068.1, FAM156A, PIK3C2A, ACTN1-DT, ENSG00000267986, UBQLN1-AS1, DSCR8, CORO6, EMSY-DT, ENSG00000279029,
TAP1, TRIB1, DPH3, AC134682.1, GNAZ, RNY3P11, ENSG00000237775, PRSS22, CEP20, USP54, C1orf35, NUDT6, NARF-AS2, ENSG00000227706, IGHMBP2, CFAP97, ENSG00000255968, SACK1H, ZSCAN16-AS1, ATAD3B, FAM86JP, EPHB4, ZNF277, POLR3C
